Set: 19305503-Table2
Species: Homo sapiens
Database: Harmonizome dataset GeneSigDB Published Gene Signatures
Study: PMID:19305503
Link: http://genesigdb.org/genesigdb/signaturedetail.jsp?signatureId=19305503-Table2
Set type: PubMedID
Association: gene-PubMedID associations by PubMedID of publication reporting gene signature
Measurement: association by data aggregation

Genes (80):
CCS, PCBD1, NGFR, TNFRSF1A, B2M, SLC6A1, ARSB, THY1, NRG1, LCAT, CDO1, FHL1, NEFM, SSTR1, RGS5, SLC18A2, DPP7, NR4A2, ESAM, ATP1A2, ADK, PDP1, RAC1, TACR1, PLAT,
VCAM1, SLC1A1, GCHFR, VIM, PDE4B, LOXL1, GADD45A, SHH, SORD, EGLN3, SST, TGIF1, VWF, SNAPIN, AIF1, GPR37, NEUROG1, DDT, PRPH, DUSP1, BMP7, SLC6A13, NFE2L2, NOS3, GJA1,
ABAT, CALB2, CASP6, SLC9A5, LRP1, APOE, SLC31A1, SOD1, TAC1, DRD2, GSTM1, PC, FMO1, A2M, RASD2, STAT3, PDE10A, SLC17A6, SSTR2, RTN4R, PRNP, HBB, NPC2, TH, PGK1,
PAM, PAWR, PF4, SLC7A5, SLC2A1
